# main axon

Organism: Homo sapiens
Source: Gene Ontology annotations
Aspect: cellular component
Evidence codes: IBA biological aspect of ancestor; IDA direct assay; IEA electronic annotation; ISS sequence or structural similarity

The main axonal trunk, as opposed to the collaterals; i.e., excluding collaterals, terminal, spines, or dendrites.

Genes annotated directly (4):
- TRIM46 (tripartite motif containing 46): is active in, IBA | located in, ISS (part of sensory neuron of dorsal root ganglion; part of CA1 field of hippocampus); IEA
- C9orf72 (C9orf72-SMCR8 complex subunit): located in, IDA PMID:27723745
- APP (amyloid beta precursor protein): located in, IEA
- MAPT (microtubule associated protein tau): located in, ISS (part of cerebellar neuron; existence overlaps neuron development)

Shown not to apply (1):
MAP2

Further genes annotated to more specific terms (68):
ADORA1, ADORA2A, ANK1, ANK3, BIN1, CHRNA7, CLCN2, CLDN5, CNGA3, CNTN2, CNTNAP1, CNTNAP2, CRHBP, DAG1, DAGLA, DLG1, DLG2, DLG4, EPB41L3, ERMN, GABBR1, HAPLN2, IQCJ-SCHIP1, KCNA1, KCNA2,
KCNA4, KCNAB1, KCNAB2, KCNC1, KCNC2, KCNK2, KCNK4, KCNQ2, KCNQ3, LGI1, LGI3, LRRC7, MAG, MAP1A, MAP1B, MAP2, MBP, MYO1D, MYOC, NAV1, NCMAP, NFASC, NRCAM, PARD3, PRICKLE2,
ROBO2, SCN1A, SCN1B, SCN2A, SCN2B, SCN8A, SCN9A, SIRT2, SLC1A2, SLITRK1, SPOCK1, SPTAN1, SPTBN1, SPTBN4, THY1, TUBB4A, UCN, UCN3

Identifier: GO:0044304
Synonyms: axon trunk
Parent terms: is a cellular anatomical structure; part of axon
Child terms with annotated genes: axolemma (15); node of Ranvier (20); internode region of axon (4); paranode region of axon (11); axon initial segment (26); varicosity (7); juxtaparanode region of axon (12)
